MYH10
Homo sapiens, miEAA, miRTarBase mature

microRNAs (7):
hsa-miR-106b-3p, hsa-miR-197-3p, hsa-miR-200a-3p, hsa-miR-23a-3p, hsa-miR-26a-5p, hsa-miR-505-3p, hsa-miR-92b-3p
